Relations of Homo sapiens EFHD1 in MSigDB transcription factor motif sets, through Pathway Commons

EFHD1 has its expression controlled by CREB1; ESR1; MEF2A; NFE2L1; PAX4; SRF; STAT5A; STAT6; TP53.